Small cell carcinoma of the cervix
Homo sapiens, DisGeNET, all sources

UMLS: C0279674
Class: Neoplastic Process

Score below 0.1, mostly text-mined (10):
- TP53 (tumor protein p53)
- CDKN2A (cyclin dependent kinase inhibitor 2A)
- CHGA (chromogranin A)
- HIF1A (hypoxia inducible factor 1 subunit alpha)
- VIL1 (villin 1)
- MARCHF1 (membrane associated ring-CH-type finger 1)
- MIRLET7C (microRNA let-7c)
- MIR100 (microRNA 100)
- MIR143 (microRNA 143)
- MIR145 (microRNA 145)
